Organism: Homo sapiens
Source: ChEA3 tissue library, osteoblast
Content: genes co-expressed with the factor in samples of this tissue

Co-expressed genes (300):
CYP4F32P MAGEB2 AC006548.26 AC073464.11 AP000362.1 CASP1P1 CH17-60O17.1 CH17-60O17.4 CTD-2272G21.1 CTD-2526L21.2 CTD-2587H24.4 CTD-2651B20.2 DUX4L10 DUX4L11 DUX4L14 DUX4L15 ENSAP3 FAM8A3P FGFR1OP2P1 GAGE12C GAGE12D GKN3P HBZ HMGB1P29 IGHV3-42
IGHV3-79 IGLV3-29 IGLV7-46 KRTAP8-2P LA16C-349E11.1 MGAT2P1 MRPL50P1 MTCO2P4 MYCLP2 NCOR1P3 OR8S21P PPP1R2P5 RP11-1149M3.2 RP11-130N24.2 RP11-16F15.4 RP11-179A10.3 RP11-197B12.1 RP11-294C11.11 RP11-294C11.3 RP11-300I6.5 RP11-366M4.14 RP11-408E5.4 RP11-432M8.19 RP11-544M22.3 RP11-636N17.1
RP11-983G14.2 RP4-607J2.1 RPL7P3 RPP40P2 SSR1P2 TRBV12-2 TRIM43CP UGT1A5 USP17L12 USP17L21 VDAC1P12 VN1R91P PPP1R26P3 RP1-66C13.4 TRIM51BP UNCX SHD VGLL2 IRS4 GATA5 MYF5 RP6-24A23.6 OR10R3P MEPE PAX7
GPR179 RP1-302G2.5 F13A1 RAPSN TAC3 WT1 ELAVL2 TNNI1 RP11-320N7.1 C6orf15 KCNH2 AC006022.4 AF238380.8 FAM166AP1 FGF4 FIGLA IL6RP1 MS4A13 OR7E83P RP11-230C9.1 RP5-1100H13.3 RP5-831C21.1 SPIC TRIM49D1 YY1P1
CHRND ACTC1 MYL1 ASB5 MSTN MYMK NCAPGP2 MYL2 MYH7 XAGE1A L1CAM LBX1 BECN2 UTF1 POU4F1 NPY5R GABRA3 ALPK3 FNDC5 CDH15 MYOG NKX2-1 BPIFA1 SMYD1 HOXB8
SOX8 ADGRA1 CIR1P2 HOXB6 MYBPC1 PAGE2 AVPR2 NGFR NOP56P2 CHRNA1 WNT3A OR2W3 MAGEB6 EPHA7 PRAME BEND4 HOXB5 KCNQ2 CDX2 DUSP9 KLHL41 LHX6 TNNT2 SFRP5 MNX1
UTS2R MYL11 PRRT4 SGCA CAMKV ACTA1 SBK2 MYO18B CAV3 NKX2-4 MMP9 CT45A10 RP11-775A1.2 FOXD3 HS3ST5 DUSP13B SOX21 KLK8 RP11-723C11.2 HOXB9 SAGE1 GZMB FLT4 PRR35 HOXB3
CKM FITM1 NRAP NNAT MB SP9 XIRP2 TNFRSF13C NES DUX4L13 GH2 IGHVII-65-1 HMX1 CBFA2T3 ARPP21 TNNC1 MAPK15 TCF15 AMH MYBPH GALNT13 IGFBPL1 GATA4 MAGEA2 KLHL40
JPH1 MAGEA1 CHRNG MYO3A PAGE5 HOOK1 ELMOD1 ACTB OLIG2 TRIM58 GATM PITX3 ARHGAP4 MUSK MYF6 VASH2 MGAT5B RBFOX1 NKX3-2 FXYD6 FAM163B AC079987.2 RP13-26D14.2 TRGV2 MEGF10
TP73 CHRNA4 RP11-551L14.8 MAGEA4 FGFR4 RASGRF1 EN2 PRF1 BMP7 TNNT3 MPO LRRC17 RP1-85D24.1 SFTA3 LAD1 LTK MATK MYCL DOK7 DLL1 GABRQ ILF3 LHX1 SMPX TBX20
COX6A2 NKAIN4 CHRNB1 QRFPR HAND1 GPC2 LIN28B PRDM13 GBX1 TMEM229A FOLR1 CA2 IGKV1OR-2 LYPD6 NKX1-2 FRMPD1 KCNJ4 OR2T8 BHLHE23 CARD18 GRPEL2P3 IGHV7-81 IGLC3 NUP210P1 OR2AT2P
OR7E163P RP11-169D4.4 RP11-273P3.1 RP11-63E5.1 RPL23AP28 CRPP1 RP11-641A6.8 SCGB1C1 TRDV2 VSIG2 TRIM55 NCAM1 HBB HOXB4 MEIOB CTD-2318O12.1 COBL RP11-415I12.2 OR4F4 WNK2 PRPH ST8SIA4 PDX1 FXYD6-FXYD2 NUCKS1

Transcription factor: MYOD1 (myogenic differentiation 1)
